# lactate biosynthetic process

Organism: Bos taurus
Source: Gene Ontology annotations
Aspect: biological process
Evidence codes: IEA electronic annotation; IMP mutant phenotype

The chemical reactions and pathways resulting in the formation of lactate, the anion of lactic acid.

Genes annotated directly (2):
- GCG (glucagon): involved in, IMP PMID:8069456
- PARK7 (Parkinsonism associated deglycase): involved in, IEA

Identifier: GO:0019249
Synonyms: lactate anabolism; lactate biosynthesis; lactate formation; lactate synthesis
Parent terms: is a lactate metabolic process; is a monocarboxylic acid biosynthetic process
